Transcription factor: GLI1 (GLI family zinc finger 1)
Species: Homo sapiens
Database: ChEA3 tissue library, lymphatic
Content: genes co-expressed with the factor in samples of this tissue

Co-expressed genes (300):
MYO18A, RNASE10, DRGX, APC2, SLC22A20P, SRPK3, NUDT13, PHLDB3, SYT13, SPATA31G1, TMEM45A, WNT4, TP53TG5, POLR2J2, MED9, PIP5KL1, GON4L, TBC1D8B, KCNH1, GRID2IP, GNG4, CICP27, SEZ6, SDHAP3, DNHD1,
CRTC1, APLP1, RHBDF2, ZNF257, LENG8, METTL21A, KLHL22, ANKMY1, MORC4, SPDYE16, C15orf40, RIC3, RP11-486B10.4, ALLC, CYSLTR1, CTA-150C2.20, WDR97, SYVN1, AGBL2, FAM86C2P, CFAP54, LRRC10, SETD4, EHMT1, SYT12,
CERS4, ASB11, SIPA1L3, BRINP1, ASTN2, CCDC187, BTBD6P1, PHYHIPL, SRRM2, DLX4, TRAPPC9, WDFY4, CUX2, RP11-192H23.4, RP11-287D1.3, MICAL3, RIMBP2, INPP5D, ZNF814, ZNF322P1, ICOSLG, ZNF341, STAG3L5P, RP11-74M13.4, CNKSR2,
RP11-203I2.2, VAV2, POU5F1P4, ELMOD3, HEMK1, ELK2AP, TRAPPC12, LHPP, HNRNPA1P15, SLC25A42, KPNA5, SMIM18, BLOC1S6, PHB1P5, APOBEC2, CHRNA6, PCNPP5, POLR2J3, AMN, SLC38A9, PGBD5, GUSBP3, ZNF263, CIITA, TLE3,
HSPB9, CRHR2, ZNF784, CDHR5, ZNF26, SEL1L3, CYP2D8P, MYO15A, BRSK2, STX1B, SLC47A2, HLA-DQA1, RP13-638C3.6, POLR3DP1, PRAG1, AC004980.9, OGG1, PLCH2, RP11-404F10.6, AC007256.5, AMER2, KLHDC8A, ZNF587, BRICD5, AMDHD1,
CLEC18A, FSCN2, LLNLF-176F2.1, BARHL1, PRRC2B, KRT18P20, ETFB, DUX4L32, TNFRSF13C, INSM1, VWC2, HCN3, STAT6, FCRL1, TTC34, FSTL4, ASB3, FP325331.1, MYT1L, CD37, SERINC4, ANKRD36B, ALG1L1P, ZNF431, PAX5,
ARL17A, SYCP2L, MAEL, ELAVL3, SPATA2P1, SIDT2, CTB-133G6.1, RP11-234A1.1, TMEM238, NOTUM, MC2R, NHLH1, ADAM11, FMNL3, MED22, PSMA6P1, BCO1, MTCO3P43, H2BP1, RP11-347C12.12, RP11-347C12.1, LINC03042, ELOA3BP, IQCN, YWHAZP4,
ATP2A3, RP11-529F4.1, SDR42E1, AVIL, SLC7A9, BEST2, RP11-20I20.1, TBC1D32, CBLL2, MIPOL1, RP11-240E2.2, PLD4, ORAI2, ZNF70, CELF3, PDIA2, ZNF526, EARS2, MTATP6P26, NPAP1P4, CICP9, FOXA2, RP11-564A8.4, RAP1GAP, FEM1A,
FDPSP2, ESPNL, MTCO1P21, SMG1P4, MTCYBP32, RP11-666O2.4, CCER2, VTI1BP4, CPNE6, PVRIG2P, AC000095.9, LINGO3, SINHCAFP2, MYO3A, LRTM2, TCP10L3, LARGE2, SLFNL1, SETBP1, AC092568.1, RP11-617J18.1, ENHO, DENND4B, TMEM253, SSXP10,
PLEKHG7, AC104057.1, MTND5P8, POU1F1, CEP126, ACTL6B, PARP15, RPRML, RPL18AP15, ATP1B1P1, CDK5R2, GCGR, SHISAL2B, RP1-136J15.5, CTD-3105H18.14, SRRM5, ATOH1, BCRP7, CTC-575C13.4, SALL3, LDHAL6FP, PCDH8, C18orf63, RP11-552O4.2, SLC31A1P1,
AL357140.1, RP11-311D14.1, SYT8, CTC-441N14.4, NEUROD4, RP4-792G4.3, ASIC4, RP11-25J3.2, SNRPD2P1, KCTD13, NACA2, REXO1L6P, AHCYP4, RP11-447H19.2, MS4A1, AKIRIN1P1, AC004022.8, RP11-568G20.2, AC009948.7, RP5-837M10.1, GRXCR1, CRIPTOP2, AL356806.3, YPEL5P3, RP11-656G20.1,
FAM90A17, RP11-272P10.3, VN1R69P, MTND1P35, CUL4AP1, FAM166AP2, HMGB1P46, C2orf69P3, DNAJB3P, SOD2P1, PBOV1, KCNMB3P1, RP11-321E2.9, RPS3AP39, RP11-321E2.7, UBE2V1P11, ITPR1, RP11-551G24.3, ZNF859P, LUZP4, SOX1, SGO1P1, AC136352.2, UNCX, RP11-101E3.5
